Structure: abdominal neuromere
Species: Drosophila melanogaster
Database: Alliance of Genome Resources curated wild-type expression
Description: Any neuromere (FBbt:00005140) that is part of some abdominal segment (FBbt:00000021).
Identifier: FBbt:00004097
Parent terms: is a neuromere; part of abdominal segment; part of ventral nerve cord
Child terms with annotated genes: embryonic abdominal neuromere (4); adult abdominal neuromere (13); larval abdominal neuromere (23)

Genes expressed here (10):
- Burs (Bursicon): (third instar larval stage, in situ reporter) PMID:19118171; (adult stage, in situ reporter) PMID:19118171; 2 more
- Hn (Henna): (larval stage, immunohistochemistry) PMID:1371286
- Ilp7 (Insulin-like peptide 7): (adult stage, immunohistochemistry) PMID:21195352
- Lk (Leucokinin): (adult stage, in situ reporter) PMID:19941006; (adult stage, immunohistochemistry) PMID:19941006; 2 more
- mGluR (metabotropic Glutamate Receptor): (adult stage, immunohistochemistry) PMID:11536189
- Pburs (Partner of Bursicon): (third instar larval stage, immunohistochemistry) PMID:19118171
- Pdf (Pigment-dispersing factor): (adult stage, in situ reporter) PMID:10725392
- Snap25 (Synaptosomal-associated protein 25kDa): (adult stage, RNA in situ) PMID:8226991
- Tk (Tachykinin): (third instar larval stage, immunohistochemistry) PMID:10801863; (second instar larval stage, immunohistochemistry) PMID:10801863; 1 more
- TkR86C (Tachykinin-like receptor at 86C): (wandering third instar larval stage, immunohistochemistry) PMID:19022310

Further genes annotated to more specific terms (35):
anox Antp AstA ATP7 Con Crz CrzR Dh44-R1 dimm dsx ftz fz3 Gr8a H15 hkb Lgr3 loco mirr moody mthl3 Nagk Ntan1 Octbeta1R Octbeta2R Octbeta3R
pnt repo salm svp Tdc2 TyrR TyrRII Ubx Ugt36A1 zfh1
